mast cell differentiation (GO:0060374)
Mus musculus, miEAA, GO Annotations indirect mature

microRNAs (6):
mmu-miR-135a-2-3p, mmu-miR-149-5p, mmu-miR-1894-5p, mmu-miR-193b-3p, mmu-miR-221-3p, mmu-miR-222-3p
